Transcription factor: ATOH7 (atonal bHLH transcription factor 7)
Species: Homo sapiens
Database: ChEA3 tissue library, circulatory
Content: genes co-expressed with the factor in samples of this tissue

Co-expressed genes (300):
PRR5-ARHGAP8, RBM11, IL22RA1, SPDEF, LRTM2, SLC26A10P, KREMEN2, S100A2, RP13-644M16.5, RP11-350O14.18, UGT2B7, PAX2, NCOR1P1, MAD2L2, FBXO2, CSPG5, C1QL1, NOTUM, HUS1B, ZBED10P, TP73, CATSPERQ, BEGAIN, LARGE2, CD70,
ZIC2, HENMT1, TERT, CYP4F29P, TRIML1, PKP3, RP11-109N23.6, MNX1, MT1JP, AP1M2, DLX1, SEPTIN14P12, CATSPERZ, RP4-800M22.1, LSR, ARHGEF16, KRT32, RP11-788A1.1, NEUROG2, NBEAP3, KHDC1L, HESX1, USP43, TINAG, CAPSL,
RASGEF1C, SERPINA6, ZNF593, NETO1, SLC48A1, CDC42BPG, FAM156B, RECQL4, HOXD11, STRA13, LY6K, HSD17B10, RP11-501C14.7, NUDT1, C1QL4, LRRN4, PKMYT1, PDZD4, NELFCD, CCNO, MANEAL, BCL2L12, DFFBP1, KRT8, PHF21B,
MATN4, CHMP1A, KIAA0319, ADGRB1, RHEBL1, ZBED2, VSTM1, BRSK2, E2F1, SPINT2, DDX27, KCTD14, LY6D, NCAPH2, HMSD, KRTAP2-4, GPR3, CORT, CDT1, PDZK1IP1, FAHD2B, FAM209A, PROC, AC016292.3, ENO1,
ACY3, CFAP144, GSS, AKR7A3, FAM241B, RBFA, UCN2, TMEM52, FAM43B, UBE2S, MYBL2, AC007325.4, RP13-726E6.2, H2AB3, INSM2, RIPK4, CYC1, TOMM40, CA10, DRC10, ACTR5, TMEM191B, RARRES2P6, MVD, CTD-2545M3.6,
KIF2C, TRAIP, NSUN5, HSPBP1, SPDYE17, RHOV, H2AB2, GPRIN1, ACOT1, ADM5, ADRM1, OTX1, PRSS22, GRIN2C, CDRT15P10, CLDN9, BOP1, KISS1R, SNRPB, FAM81A, ABCC6P2, POU5F1, NMD3P1, HMGB2P1, CFAP73,
GJB3, TIGD3, RPSAP65, RP1-34B20.4, APOBEC3B, ATAD3B, CRYBG2, HMCES, RRP1, FBXL16, CNFN, GAD1, LA16C-60H5.7, MT1E, PQBP1, TIMM17B, TMEM89, ATAD3A, GALNT14, ITPKA, CLPSL2, TRIM7, RAP1GAP, SPMAP2, RP1-228P16.1,
SUV39H1, CAMSAP3, ROPN1L, PDF, GREP1, DUSP9, ZNF602P, NOC2L, CTSV, DBNDD2, DLL3, CTC-448F2.6, RRP9, STK32C, MCIDAS, MTG2, CLPTM1L, TUBB8P7, SYP, RTN4R, SMIM45, AURKAIP1, ECI1, CFAP90, TTC23L,
ID1, SLC35H1, MT1XP1, ALKBH2, CDCA5, ELFN1, MRPS15, BAIAP2L1, RIPPLY2, ERI3, E2F2, OVOL2, LHX1, RIMS3, DKKL1, DMKN, XK, LAGE3, PIMREG, KIRREL2, RPS6KA1, ATP5MC1P4, HNF1B, SYNGR3, CTNNBL1,
HOXC13, DNAI1, CENPV, PLP2, CDK5RAP1, TK1, NMU, GPRC5D, PEMT, IRX2-DT, CCNE1, UBE2FP1, RP11-216M21.4, KRT16, BRD9, H2AX, COQ3, ITPA, MAPK8IP2, ASPNAT, F8A1, ADORA1, NDUFS3, AUNIP, ERAS,
CITED4, UBE2C, MT2A, WDR62, NFS1, TRAPPC2L, CTAGE8, DDR1, ALG1L1P, PPFIA3, IFNLR1, GPKOW, TTC9B, ACD, IDH3B, EGR4, GALR2, UQCRC1, SYT8, METTL1, MRTO4, AC138645.1, AC105402.3, RALY, WRAP53,
CCDC74B, PAFAH1B3, ASB12, TRIP13, HSD11B2, DDX19B, EIF6, SLC29A2, SHISA8, ACAA2, SPATA33, OR2B6, MRGBP, WFDC2, KLHDC4, GPRC5C, PRPF6, KCNK7, ARF5, NOP56, F12, SAC3D1, LRRC61, PDRG1, ZACN
